Set: Broad Metatarsal
Species: Homo sapiens
Database: Harmonizome dataset DisGeNET Gene-Phenotype Associations
Description: Increased side-to-side width of a metatarsal bone. (Human Phenotype Ontology, HP_0001783)
Link: https://www.disgenet.org/browser/0/1/0/C1842231
Set type: phenotype
Association: gene-phenotype associations curated from genetic association studies
Measurement: genetic association by data aggregation from genome-wide association and other genetic association studies

Genes (7):
- FGFR1 (fibroblast growth factor receptor 1)
- FGFR2 (fibroblast growth factor receptor 2)
- MMP2 (matrix metallopeptidase 2)
- RAB33B (RAB33B, member RAS oncogene family)
- ADAMTS10 (ADAM metallopeptidase with thrombospondin type 1 motif 10)
- NPR2 (natriuretic peptide receptor 2)
- FBN1 (fibrillin 1)
